sigmoid colon cancer
Rattus norvegicus, Rat Genome Database disease ontology annotations

Identifier: DOID:12192
Synonyms: Ca sigmoid colon; malignant tumor of sigmoid colon
Parent terms: is a colon cancer
Evidence codes: ISO sequence orthology

Genes annotated directly (1):
- Apc (APC regulator of WNT signaling pathway): ISO from ClinVar PMID:25741868
